Gene set: cyclic nucleotide metabolic process (GO:0009187)
Species: Caenorhabditis elegans
Database: WormEnrichr library GO Biological Process GeneRIF Predicted zscore
Set type: genes predicted for the term from their co-expression with genes already linked to it

Genes (200):
aat-5, abts-3, acy-2, aex-3, aexr-3, amt-3, apt-9, arcp-1, arrd-6, atln-2, avr-14, bug-1, C03H5.6, C26D10.6, cab-1, cah-6, cal-4, camt-1, ccb-1, cdka-1, cest-19, cha-1, che-12, ckk-1, ckr-2,
cla-1, clh-2, clip-1, cpna-5, daf-37, daf-5, dgk-1, dgk-3, dgk-5, DH11.5, dkf-2, dmsr-1, dmsr-8, dop-2, dop-5, dyn-1, eat-4, egl-2, egl-21, egl-8, exp-2, F10E7.9, F19C6.3, F20D6.8, F21D12.3,
F28E10.1, F32B5.7, F54G2.1, F57C7.4, flp-1, fmil-1, frm-3, frm-8, gar-1, gar-2, gbb-1, gbb-2, gcy-15, gfrl-1, glb-24, glb-25, glc-3, glr-5, gpa-7, gpcp-1, gpr-158, H01G02.3, H10E21.5, hif-1, ida-1,
ilcr-1, inx-1, jip-1, jnk-1, jph-1, K02F2.5, K05F1.6, kcc-2, kcnl-1, kcnl-3, kin-1, klp-4, klu-1, kvs-3, lec-3, lev-10, lgc-39, lgc-46, lgc-56, lim-9, lin-14, madd-4, marc-5, mec-1, mec-4,
mef-2, mfsd-6, mgl-2, mgl-3, mpz-1, nca-2, ncx-4, nep-11, nep-21, nep-26, nhr-1, nhr-88, nlp-14, npr-16, npr-2, npr-3, nrsn-1, nrx-1, nssp-70, olrn-1, pde-1, pde-3, pde-4, pdfr-1, pghm-1,
pitp-1, pkc-1, plc-1, pll-1, prhg-1, ptl-1, qui-1, R13H7.2, rab-3, rbf-1, rga-6, rgs-6, rimb-1, rpy-1, sbt-1, scd-2, seb-3, shk-1, shl-1, sipa-1, slo-2, snt-1, snt-4, sol-1, srsy-2,
sul-2, syd-1, T04C9.1, T12A7.2, T28D6.5, tag-180, tax-6, tbc-16, tbc-8, tent-5, tmc-1, tmem-132, tom-1, tpa-1, trk-1, trp-1, trp-2, twk-17, twk-2, twk-43, tyra-3, ubc-17, unc-1, unc-10, unc-103,
unc-104, unc-13, unc-14, unc-17, unc-18, unc-2, unc-25, unc-31, unc-36, unc-41, unc-43, unc-49, unc-58, unc-7, unc-73, unc-77, unc-79, unc-80, unc-9, W05H12.1, xbx-5, Y53F4B.12, Y54G2A.26, Y73F8A.5, ZC581.9
